# PMC6030166 F6

Organism: Homo sapiens
Source: Enrichr library PFOCR Pathways 2023
Set type: genes read from a pathway figure of a published paper
Resource: https://pfocr.wikipathways.org/

Genes (46):
AARS2 ABAT ACD ACLY AIMP1 AIMP2 APOE ASNS ATAD2 BCL2L11 CES2 CES2H CIC FAH FAHD1 FARSB FOLH1 GAD1 GBA1 GCLM GFPT1 GOT2 HLA-B HLA-C IMPA2
LCAT MARS1 MAT1A MYC NAGS NARS1 PAICS PIK3CA PPIA PSMA4 PTGS2 PYCR1 PYCR2 SDHA SGMS2 SLC2A1 TARS1 TK1 TTL UBB UBC

Study: PMC6030166
